Organism: Homo sapiens
Source: ChEA3 tissue library, liver
Content: genes co-expressed with the factor in samples of this tissue

Co-expressed genes (300):
DEMA1 IMMP1L NDUFB6 GTF2H5 TMEM35B MRPS18C MRPL40 ATP5PF TSTD1 SS18L2 COX14 MSRB2 FAM167B CDC26 RPA3 LSM3 HINT2 CISD1 CYP20A1 NDUFB3 NDUFB8 CRIPT NDUFC1 LTC4S VMO1
DNAJC19 UQCC5 FKBP3 C1orf50 CFAP68 MRPL20 PET100 RWDD1 PIGP IDNK NFU1 NDUFB1 PPCS ZMAT5 IFT25 PSMB6 TIMM8A DPY30 TRAPPC6A COMMD1 CZIB STX8 SWSAP1 COX17 ANAPC15
COMMD3 MRPL57 C11orf71 MTHFS SPAG16 FMC1 ACOT13 LRMDA POLR3GL DBI MRPL34 MCEE EEF1AKMT1 COA3 RP11-178C3.1 RP11-231P20.2 COQ5 POMP VPS29 ZSWIM7 SMIM19 HSD17B8 NUDCD2 MRPL22 MRPL11
ZBED11 IGSF6 SUGCT CHCHD1 MPLKIP NDUFA12 PLCXD2 ZCRB1 COXFA4 GON7 BCL2L10 COA5 MRPL32 LSM5 CIAO2A ISCA2 MRPL16 PACRG NDUFAB1 NDUFB2 FXN MRPL21 SEM1 MRPL54 MRPS28
NOL4 HSPE1 TMEM242 PIN4 NDUFS4 PXMP2 MORN2 RP11-347C12.12 EMC4 DMAC1 NDUFAF1 POLR2F SIGIRR SELENOH HMGN3 RP11-80H18.3 TMEM126A GCSH TMEM179B CMC4 SEC61B KBTBD3 RAMP2 SLC66A3 COQ3
UQCRQ COMMD6 PMS2P1 MECR KGD4 MRPS33 C16orf95 AK6 TREX1 MGMT SMIM11B MRPL33 PPP1R1C GPN3 SMDT1 HSCB APOC4 COPS9 COX6A2 ATP5IF1 PSMB10 EIF4EBP3 ATP5ME DCXR PDE6G
TIMM8B HSPB9 SAP18 BLOC1S1 SURF1 UQCR11 COX5B USE1 TMBIM4 VKORC1 CCDC28A C1D MICOS10 TMEM205 NDUFA1 PSMA2 ROMO1 RBKS OCIAD2 PEMT EMC6 CTD-2021K4.1 SMUG1P1 ETFRF1 FAM162A
NDUFB11 HACL1 SARNP GRAP MICOS13 ST20-MTHFS ZNF341 ANAPC16 PEX11G NTHL1 THYN1 HSD17B10 LPAR6 CCL23 WDR53 IAH1 ZNF511-PRAP1 AQP11 SDHAF3 COX6C APOO PCBD1 HSBP1L1 MRPL48 RBIS
RTP3 LAMTOR5 AUH FRG1DP CYB5A TCP10L NDUFS3 COA4 AGBL4 FAM229B LYSMD2 MRPL51 XAGE3 HINT1 MALSU1 RBM7 IMMP2L LRRC28 ZNF302 EBAG9 TMEM53 GEMIN2 GRIN2B ENY2 SLC25A26
CHURC1 TPRKB RNF113A CISD3 AC019181.3 DNAAF2 ATP23 CHCHD5 RPUSD3 NDUFA2 PDE1B RP11-886H22.1 BORCS7 DNMT3L TFB1M RP9 TMEM14A ATPAF2 MED19 ELAC1 MRPL14 RBP5 MTRF1 PSTK ARL3
NDUFB4 PDCL3 TMA7 UBE2D1 RNF181 ATP5MC1 ZNF599 ATP5F1D RP11-572P18.1 VAMP5 ZNF511 AMZ2P1 MRPS17 LY96 PSMA3 KCNK17 C19orf73 GIPC2 CRADD NDUFA7 TMEM69 POLR2I PIGH HMGN5 RAMP3
PCSK5 ADI1 MRPS14 MTERF3 SMIM7 MAP1LC3A ATP5MG APOM LSM10 ZGPAT RPL26L1 SH3BGR RHEBP1 GCHFR TMEM60 TXNL1 NUDT8 NDUFA13 MAIP1 TEX30 ZNHIT3 PSME2 FRG1 SDHB EEF1AKMT2

Transcription factor: XPA (XPA, DNA damage recognition and repair factor)
